Organism: Mus musculus
Source: Mouse Genome Informatics, Mammalian Phenotype annotations of single-gene genotypes

Genes whose perturbation gives this phenotype (25):
- Sohlh2 (spermatogenesis and oogenesis specific basic helix-loop-helix 2): Sohlh2<tm1Rajk>/Sohlh2<tm1Rajk> PMID:18753606
- Rnf111 (ring finger protein 111): Rnf111<em2Fzh>/Rnf111<+> PMID:38874713
- Hsf2bp (heat shock transcription factor 2 binding protein): Hsf2bp<em1Amp>/Hsf2bp<em1Amp> PMID:32845237
- Tbpl2 (TATA box binding protein like 2): Tbpl2<tm1.1Lzt>/Tbpl2<tm1.1Lzt> PMID:19759265
- Safb (scaffold attachment factor B): Safb<tm1So>/Safb<tm1So> PMID:15798188
- Prop1 (paired like homeodomain factor 1): Prop1<df>/Prop1<df> PMID:31987917
- Tmco1 (transmembrane and coiled-coil domains 1): Tmco1<tm1Tsta>/Tmco1<tm1Tsta> PMID:29467381
- Hmmr (hyaluronan mediated motility receptor (RHAMM)): Hmmr<tm1Plou>/Hmmr<tm1Plou> PMID:25750434
- Ranbp9 (RAN binding protein 9): Ranbp9<Gt(RHA056)Byg>/Ranbp9<Gt(RHA056)Byg> PMID:21561988
- Nsmf (NMDA receptor synaptonuclear signaling and neuronal migration factor): Nsmf<tm1.2Mrkr>/Nsmf<tm1.2Mrkr> PMID:26977770
- Fshr (follicle stimulating hormone receptor): Fshr<tm1Saco>/Fshr<+> PMID:12135868
- Irs2 (insulin receptor substrate 2): Irs2<tm1Mfw>/Irs2<tm1Mfw> PMID:11014193
- Cpeb3 (cytoplasmic polyadenylation element binding protein 3): Cpeb3<em1Gaoxu>/Cpeb3<em1Gaoxu> PMID:34930897
- Mei4 (meiotic double-stranded break formation protein 4): Mei4<tm1Bdm>/Mei4<tm1Bdm> PMID:20551173
- Scai (suppressor of cancer cell invasion): Scai<tm1b(EUCOMM)Hmgu>/Scai<tm1b(EUCOMM)Hmgu> PMID:27820601
- Bmi1 (Bmi1 proto-oncogene, polycomb ring finger): Bmi1<tm1Brn>/Bmi1<tm1Brn> PMID:30906217
- Brip1 (BRCA1 interacting protein C-terminal helicase 1): Brip1<Gt(RRI409)Byg>/Brip1<Gt(RRI409)Byg> PMID:26637282
- Lep (leptin): Lep<ob>/Lep<ob> PMID:12000791
- Top6bl (TOP6B like initiator of meiotic double strand breaks): Top6bl<em1Arte>/Top6bl<em2Arte> PMID:26917764; Top6bl<em2Arte>/Top6bl<em2Arte> PMID:26917764
- Prlr (prolactin receptor): Prlr<tm1Cnp>/Prlr<tm1Cnp> PMID:9009200
- Smad3 (SMAD family member 3): Smad3<tm1Cxd>/Smad3<tm1Cxd> PMID:11906909
- Polr3h (polymerase (RNA) III (DNA directed) polypeptide H): Polr3h<em2Cfe>/Polr3h<em2Cfe> PMID:30830215
- Rec114 (REC114 meiotic recombination protein): Rec114<tm1(KOMP)Wtsi>/Rec114<tm1(KOMP)Wtsi> PMID:30569039; Rec114<tm1.2(KOMP)Wtsi>/Rec114<tm1.2(KOMP)Wtsi> PMID:30569039
- Atr (ataxia telangiectasia and Rad3 related): Atr<tm1Ofc>/Atr<tm1Ofc> PMID:31489491
- Sycp2l (synaptonemal complex protein 2-like): Sycp2l<tm1Jw>/Sycp2l<tm1Jw> PMID:26362258

Further genes annotated to more specific terms (1):
- Sohlh1 (spermatogenesis and oogenesis specific basic helix-loop-helix 1)

Phenotype: decreased primary ovarian follicle number
fewer than normal numbers of the ovarian follicle that is characterized by the presence of a single layer of granulosa cells
Identifier: MP:0011125
Synonyms: decreased folliculus ovaricus primarius number; reduced folliculus ovaricus primarius number; reduced primary ovarian follicle number
Parent terms: is a abnormal primary ovarian follicle number
Child terms with annotated genes: absent primary ovarian follicles (1)
